regulation of plant organ formation
Arabidopsis thaliana, Gene Ontology annotations

Any process that modulates the frequency, rate or extent of plant organ formation.

Identifier: GO:1905428
Parent terms: is a regulation of anatomical structure morphogenesis
Regulates: regulates plant organ formation
Child terms with annotated genes: regulation of timing of plant organ formation (1); regulation of leaf formation (2); regulation of secondary shoot formation (19)
Aspect: biological process
Evidence codes: IMP mutant phenotype

Genes annotated directly (1):
- ZF14 (MATE efflux family protein): acts upstream of or within, IMP PMID:21257605

Further genes annotated to more specific terms (22):
- ABCB19 (ATP binding cassette subfamily B19)
- AT4G36470 (S-adenosyl-L-methionine-dependent methyltransferases superfamily protein)
- AT5G01305 (transcription factor bHLH140-like protein)
- AT5G06570 (alpha/beta-Hydrolases superfamily protein)
- ATDOF4.2 (Dof-type zinc finger domain-containing protein)
- BBX10 (B-box type zinc finger protein with CCT domain-containing protein)
- BRC1 (TCP family transcription factor)
- CPK28 (calcium-dependent protein kinase 28)
- CUC2 (NAC (No Apical Meristem) domain transcriptional regulator superfamily protein)
- CXE20 (carboxyesterase 20)
- DOF4.4 (Dof-type zinc finger domain-containing protein)
- ELO3 (radical SAM domain-containing protein / GCN5-related N-acetyltransferase (GNAT) family protein)
- GAT1_2.1 (Class I glutamine amidotransferase-like superfamily protein)
- HXK1 (hexokinase 1)
- LBO1 (2-oxoglutarate (2OG) and Fe(II)-dependent oxygenase superfamily protein)
- RPS10B (RNA binding Plectin/S10 domain-containing protein)
- SPL9 (squamosa promoter binding protein-like 9)
- TCP1 (TCP family transcription factor)
- TCP10 (TCP domain protein 10)
- TCP12 (TCP domain protein 12)
- TCP2 (TEOSINTE BRANCHED 1, cycloidea and PCF transcription factor 2)
- TCP24 (TEOSINTE BRANCHED 1, cycloidea, and PCF family 24)
